Disease: Moyamoya phenomenon
Species: Homo sapiens
Database: DisGeNET, all sources
UMLS: C4023169
Class: Disease or Syndrome

Score 0.1 to 0.3 (10):
ACTA2, ADAR, GUCY1A1, PCNT, RNASEH2A, TREX1, SAMHD1, IFIH1, RNASEH2B, RNASEH2C
